Organism: Xenopus tropicalis
Source: Alliance of Genome Resources disease annotations
Evidence codes: IEA electronic annotation

Associated genes (3):
- grhl3 (grainyhead like transcription factor 3): implicated via orthology, IEA based on GRHL3 (Hsa), Grhl3 (Mmu)
- irf6 (interferon regulatory factor 6): implicated via orthology, IEA based on IRF6 (Hsa), Irf6 (Mmu)
- irf6.2 (interferon regulatory factor 6, gene 2): implicated via orthology, IEA based on IRF6 (Hsa), Irf6 (Mmu)

Disease: Van der Woude syndrome
A syndrome characterized by the combination of lower lip pits, cleft lip with or without cleft palate and cleft palate alone.
Identifier: DOID:0060239
Synonyms: Cleft lip and-or palate with mucous cysts of lower lip; Lip pit syndrome; LPS; PIT; VDWS
Parent terms: is a syndrome; is a cleft palate; is a Cysts; is a Multiple Abnormalities; is a cleft lip
